# Gtf3c4

Organism: Mus musculus
Source: miEAA, miRTarBase mature

microRNAs (2):
- mmu-miR-9-5p
- mmu-miR-15a-5p
